Transcription factor: ZFPM2 (zinc finger protein, FOG family member 2)
Species: Homo sapiens
Database: ChEA3 tissue library, all tissues
Content: genes co-expressed with the factor in samples of this tissue

Co-expressed genes (300):
RP11-959F10.5, CA10, EBLN1, UNC13C, HMGB3P24, BCL2L10, GTF2A1L, CFAP58, OOEP, RP3-454G6.2, HSF2BP, KPNA7, OR8G5, EZHIP, ACCSL, ZPR1P1, ACTL8, H1-8, DPPA3, PAIP1, TPRXL, TUBB8P7, PDC, TECTA, BOD1,
TUBB8P4, CTD-2267D19.4, TUBB7P, TRIM77, SLC6A5, OOSP2, RYR3, FAM220A, WEE2, NFIB, TUBBP5, OOSP1, NLRP9, FIGLA, NLRP11, MARCHF11, NLRP4, GDF9, NFIA, REC114, MSRA, DPPA5, PCP4L1, BTG4, DPPA3P2,
TUBB8P9, SOHLH2, PABPN1L, CNBD1, RHEBP1, RP1-253B10.1, NLRP13, NCAPD2P1, FATE1, FLRT2, SUPT20HL2, AC010091.1, ARMC2, ENC1, ZNF840P, ZAR1, PKD1L3, C11orf40, ADAD1, MKRN6P, ABCC6P1, PTTG1, ZC2HC1B, RBFOX1, AURKC,
PREPL, RPS13P2, NDUFB4P3, ZNF215, RIIAD1, DMRTB1, TUBB8, ZAR1L, TUBB8P10, NAA11, INTU, SPDYC, DGKB, NELFA, AC226119.4, HNRNPA1P8, UTS2B, OPCML, AMER2, TMEM108, SH2D4A, SLC5A11, CECR7, GABRR3, ARL4D,
FBXO15, RBM8B, KALRN, KHDC3L, GPR137C, ZP4, TMEM182, ZNF471, FAM13A, FBXW12, PDE6C, DMD, CFAP69, ARNT2, CITED1, GPR37, DNMT1, ARB2BP, TRAPPC3L, SLC27A6, GRIA2, RP11-365H23.1, CH507-42P11.2, CCDC122, GEMIN5,
LRRTM4, RSPO2, RUNX1T1, TSPAN5, ST8SIA5, EMX1, FAM241A, NCAM1, EIF4E1B, AC008072.1, TENT4A, PDE4DIP, DNM1P51, BMPR2, RP11-382J24.2, ZNF280D, FAM228A, BCL11A, ADAM32, TIGD1, ERVW-1, KCNK9, STAG3, CTD-2311M21.2, GAB1,
FGF13, FAM90A24, PHACTR3, SYT2, H1-1, FEZ2, HTN1, TIAM1, WIPF3, PDE8B, NXNL2, USP2, FRMD8P1, RP11-9J18.1, DCHS2, PTPRD, AKT3, TUBB8B, ASPA, TEX9, CCDC27, CCNB3, KATNAL1, MICU3, SOX5,
IQUB, TUBB8P6, SLC30A3, CBLN4, CCDC169, GNA14, CTD-2666L21.1, DCDC2, MCF2L2, PNOC, EIF4ENIF1, AMHR2, NANOS1, LINC02898, RNF115, GALNTL6, RP11-455G16.1, RNF34, BEND6, MYLK3, KCNV1, ZC3H11D, CLN5, CYP46A1, SRD5A1,
C4orf36, IPO8, UBE2Q2, ESCO2, AL023806.1, GCNT7, KIF1B, PPP1R12B, FRK, NOPCHAP1, HLA-L, EPPIN, PLCL1, RPAP2, IL17B, SZT2, WTIP, ZNF155, SIN3A, ACOT11, NTRK3, RBM46, PPFIA4, NEUROD6, DYNAP,
SPATA6L, HDAC9, MTUS1, PRDM10, GABRG2, RP11-749H20.3, CDKL5, SAXO1, CCDC60, CDK7, MTRFR, PROSER1, TTC7B, DEPDC7, ZYG11B, BMP6, CAP2, DNAI7, CLASP2, DKK3, FSIP2, C4orf50, BSN, GRK1, ZNF37A,
PHEX, POLB, C6orf52, ASS1P11, COX4I2, INHA, ANKRD20A3P, ZEB1, ARHGAP28, OTX2, SHISA9, OLA1P3, SPHKAP, MYORG, DLGAP1, ABCA9, KIAA1328, ZNF670-ZNF695, ALG1L15P, ZNF519, SLC22A25, CTNNA3, PRDM7, ZNF445, ASB3,
KPNA5, KCNQ3, SLC24A2, KCNC1, FAT4, SLC12A5, ZSWIM3, CYSLTR1, NPM2, AP002962.1, DNM3, RP11-723O4.6, SV2B, CNTNAP3B, SRGAP2B, SNAP91, KCNN2, TMEM161B, PSD3, FOXD4L5, C12orf60, ACTN2, SKP2, SMAD2, CBLN3
